Organism: Homo sapiens
Source: Harmonizome dataset DisGeNET Gene-Phenotype Associations
Set type: phenotype
Association: gene-phenotype associations curated from genetic association studies
Measurement: genetic association by data aggregation from genome-wide association and other genetic association studies

Genes (37):
- GLB1 (galactosidase beta 1)
- HLA-DQB1 (major histocompatibility complex, class II, DQ beta 1)
- MSTO1 (misato mitochondrial distribution and morphology regulator 1)
- CWF19L1 (CWF19 like cell cycle control factor 1)
- CTSH (cathepsin H)
- ABCD1 (ATP binding cassette subfamily D member 1)
- MOG (myelin oligodendrocyte glycoprotein)
- PRNP (prion protein (Kanno blood group))
- ACOX2 (acyl-CoA oxidase 2)
- CA8 (carbonic anhydrase 8 (inactive))
- SETD2 (SET domain containing 2, histone lysine methyltransferase)
- ATP1A3 (ATPase Na+/K+ transporting subunit alpha 3)
- HCRT (hypocretin neuropeptide precursor)
- KCND3 (potassium voltage-gated channel subfamily D member 3)
- COQ8A (coenzyme Q8A)
- ATP6V0A2 (ATPase H+ transporting V0 subunit a2)
- DARS2 (aspartyl-tRNA synthetase 2, mitochondrial)
- HLA-DRB1 (major histocompatibility complex, class II, DR beta 1)
- SPTBN2 (spectrin beta, non-erythrocytic 2)
- P2RY11 (purinergic receptor P2Y11)
- TUBB6 (tubulin beta 6 class V)
- SETX (senataxin)
- IRF2BPL (interferon regulatory factor 2 binding protein like)
- ANO10 (anoctamin 10)
- TSPEAR (thrombospondin type laminin G domain and EAR repeats)
- ITPR1 (inositol 1,4,5-trisphosphate receptor type 1)
- TNFSF4 (TNF superfamily member 4)
- NEU1 (neuraminidase 1)
- KCNA1 (potassium voltage-gated channel subfamily A member 1)
- ZNF365 (zinc finger protein 365)
- ATP6AP2 (ATPase H+ transporting accessory protein 2)
- AFG3L2 (AFG3 like matrix AAA peptidase subunit 2)
- EZH2 (enhancer of zeste 2 polycomb repressive complex 2 subunit)
- ATXN1 (ataxin 1)
- SLC1A3 (solute carrier family 1 member 3)
- SPART (spartin)
- ARID2 (AT-rich interaction domain 2)

Set: Slurred Speech
Abnormal coordination of muscles involved in speech. (Human Phenotype Ontology, HP_0001350)
Link: https://www.disgenet.org/browser/0/1/0/C0234518
